Organism: Schizosaccharomyces pombe
Source: PomBase single-locus phenotype annotations

Genes whose perturbation gives this phenotype (1):
- leo1 (RNA polymerase II-associated Paf1 complex protein Leo1): leo1delta (deletion, Other) PMID:26518661

Phenotype: decreased histone exchange at protein coding gene during vegetative growth {EXACT="decreased histone exchange at protein coding gene during vegetative growth"}
A cellular process phenotype observed in the vegetative growth phase of the life cycle in which histone exchange occurs to a lower extent than normal in regions containing protein coding genes. Histone exchange is replacement, within chromatin, of resident histones or histone subunits with alternative, sometimes variant, histones or subunits.
Identifier: FYPO:0007004
Synonyms: reduced histone exchange at protein coding gene during vegetative growth
Parent terms: is a abnormal protein localization during vegetative growth; is a abnormal chromatin organization during vegetative growth; is a abnormal chromatin remodeling; is a abnormal histone exchange
